Gene set: Mesenteric artery ischemia
Species: Homo sapiens
Database: Enrichr library Rare Diseases AutoRIF ARCHS4 Predictions
Set type: genes associated with a disease
Resource: https://amp.pharm.mssm.edu/geneshot/

Genes (200):
ABCD1, ACSL1, ACSM5, ADGRE2, ADORA2A, AGXT, AMPD3, ANPEP, AP5B1, APOA5, APOC1, APOC4-APOC2, APOH, AQP9, ARAP1, ARG1, ARHGEF10L, ARHGEF11, ASGR2, BCL3, C1QA, C1QC, C2, C3, C3AR1,
C4A, C5AR1, C8A, C8B, CASP5, CCR1, CCR5, CCRL2, CD14, CD163, CD274, CD4, CD68, CEBPB, CFB, CHMP4B, CHST15, CPB2, CREG1, CSF1R, CTSA, CTSB, CTSS, CTSZ, CXCL16,
CXCL3, CYP27A1, CYP2C9, DHX58, DRAM1, EHBP1L1, EHD1, ELF4, ELL, EMILIN2, F11, F2, F5, FCGRT, FGB, FGL1, FLVCR2, FOSL2, FTCD, FTL, FURIN, GAA, GBP2, GK, GLYCTK,
GPR84, GRAMD1A, GRINA, GRN, HCK, HELZ2, HPR, ICAM1, IER3, IFI30, IFNGR2, IGF2R, IL13RA1, IL1RN, IRAK2, ISY1-RAB43, ITGAX, ITIH1, ITIH3, ITIH4, KHNYN, LACTB, LAMP1, LAP3, LGALS9,
LILRB2, LILRB3, LILRB4, LITAF, LYN, MAN2B1, MAP2K3, MAPKAPK2, MAT1A, MBL2, MGAT1, MMP19, MOB3C, MST1, MYO9B, NCF2, NFKB1, NFKB2, NFKBIE, NINJ1, NPL, NR1I2, NUCB1, OGFR, ORM1,
ORM2, OSCAR, OSGIN1, PAH, PCK2, PFKFB3, PIK3AP1, PIK3R5, PILRA, PIM3, PLAUR, PLEKHM2, PLEKHO2, PLG, PRKCD, PROC, PSAP, RAB20, RAB35, RAB7B, RAPGEF1, RELB, RIPK1, RNF19B, RP5-966M1.6,
SBNO2, SDS, SECTM1, SELENOP, SERPINA1, SERPINF2, SIGLEC1, SIGLEC9, SIRPA, SLC15A3, SLC22A1, SLC2A2, SLC2A6, SLC43A2, SLCO2B1, SOCS3, SOD2, SPHK1, SPI1, SPSB1, SQOR, SRC, STAB1, STAT6, STK40,
STX11, TAP1, TBC1D2B, TCIRG1, TEP1, TGOLN2, TICAM1, TLR2, TLR8, TMBIM1, TMEM127, TNFAIP2, TNFRSF14, TNFRSF1B, TNIP1, TOM1, TRAF1, TRIM25, TYMP, UNC93B1, USP12, VASP, VTN, XXBAC-BPG116M5.17, ZC3H12A
